# trigeminal ganglion

Organism: Danio rerio
Source: FishEnrichr library Phenotype GeneRIF Predicted zscore
Set type: genes predicted for the term from their co-expression with genes already linked to it

Genes (52):
- appa (amyloid beta precursor protein a)
- arl6ip1 (ARL6 interacting reticulophagy regulator 1)
- bhlhe22 (basic helix-loop-helix family, member e22)
- bsx (brain specific homeobox)
- cacng2a (calcium voltage-gated channel auxiliary subunit gamma 2a)
- calb2b (calbindin 2b)
- cebp1 (CCAAT/enhancer binding protein (C/EBP) 1)
- cebpa (CCAAT enhancer binding protein alpha)
- clstn1 (calsyntenin 1)
- cntn1b (contactin 1b)
- dmxl2 (Dmx like 2)
- edn1 (endothelin 1)
- elovl4b (ELOVL fatty acid elongase 4b)
- eno2 (enolase 2)
- gap43 (growth associated protein 43)
- gatd3l (glutamine amidotransferase class 1 domain containing 3, like)
- glra1 (glycine receptor, alpha 1)
- guca1ab.1 (guanylate cyclase activator 1Ab.1)
- hmx1 (H6 family homeobox 1)
- hs3st3l (heparan sulfate (glucosamine) 3-O-sulfotransferase 3-like)
- inaa (internexin neuronal intermediate filament protein, alpha a)
- kcnip3b (potassium voltage-gated channel interacting protein 3b)
- kitb (KIT proto-oncogene, receptor tyrosine kinase b)
- ldb2a (LIM domain binding 2a)
- lhx4 (LIM homeobox 4)
- lrp2a (low density lipoprotein receptor-related protein 2a)
- ndrg1b (N-myc downstream regulated 1b)
- ndrg4 (NDRG family member 4)
- npsn (nephrosin)
- nr2e3 (nuclear receptor subfamily 2, group E, member 3)
- nxph1 (neurexophilin 1)
- opn1lw1 (opsin 1 (cone pigments), long-wave-sensitive, 1)
- opn1sw2 (opsin 1 (cone pigments), short-wave-sensitive 2)
- opn4.1 (opsin 4.1)
- otx2b (orthodenticle homeobox 2b)
- pax6a (paired box 6a)
- pax6b (paired box 6b)
- prnpa (prion protein a (Kanno blood group))
- rbp3 (retinol binding protein 3)
- ren (renin)
- rho (rhodopsin)
- six3b (SIX homeobox 3b)
- six7 (SIX homeobox 7)
- slc17a7a (solute carrier family 17 member 7a)
- slc26a6l1 (solute carrier family 26 member 6, like 1)
- slc4a2a (solute carrier family 4 member 2a)
- snap25a (synaptosome associated protein 25a)
- thrb (thyroid hormone receptor beta)
- tph2 (tryptophan hydroxylase 2 (tryptophan 5-monooxygenase))
- unc119a1 (unc-119 lipid binding chaperone a1)
- vamp2 (vesicle-associated membrane protein 2)
- vsx1 (visual system homeobox 1 homolog, chx10-like)
